Compound: [11C]MMTP
Species: Homo sapiens
Database: Probes & Drugs

Targets (6):
- ALDH1A1 (aldehyde dehydrogenase 1 family member A1): biochemical pActivity 4.4
- GRM1 (glutamate metabotropic receptor 1): allosteric modulator; biochemical pActivity 8.02; cellular pActivity 8.02
- HSD17B10 (hydroxysteroid 17-beta dehydrogenase 10): biochemical pActivity 4.4
- KDM4E (lysine demethylase 4E): biochemical pActivity 4.5
- HTT (huntingtin): biochemical pActivity 5.85
- GRM5 (glutamate metabotropic receptor 5): cellular pActivity 5.0
